Organism: Macaca mulatta
Source: Gene Ontology annotations
Aspect: cellular component
Evidence codes: IBA biological aspect of ancestor; IEA electronic annotation

Genes annotated directly (5):
- SHTN1 (shootin 1): located in, IEA | is active in, IBA
- SCN11A (sodium voltage-gated channel alpha subunit 11): is active in, IEA
- MYO9A (myosin IXA): is active in, IBA | located in, IEA
- COBL (cordon-bleu WH2 repeat protein): is active in, IBA | located in, IEA
- GPM6A (glycoprotein M6A): is active in, IBA | located in, IEA

Genes annotated directly: located in, IEA (9):
- C9orf72 (C9orf72-SMCR8 complex subunit)
- FLRT3 (fibronectin leucine rich transmembrane protein 3)
- HSP90AA1 (heat shock protein 90 alpha family class A member 1)
- HSP90AB1 (heat shock protein 90 alpha family class B member 1)
- KIF21A (kinesin family member 21A)
- KIF5C (kinesin family member 5C)
- RTN4R (reticulon 4 receptor)
- TAOK2 (TAO kinase 2)
- TRPV2 (transient receptor potential cation channel subfamily V member 2)

GO term: axonal growth cone
The migrating motile tip of a growing nerve cell axon.
Identifier: GO:0044295
Synonyms: axon growth cone
Parent terms: is a growth cone
